nuclear replisome (GO:0043601)
Drosophila melanogaster, FlyEnrichr library GO Cellular Component 2018

Set type: genes annotated to a Gene Ontology cellular component

Genes (9):
Chrac-14, PolA1, PolA2, PolD1, PolD2, PolE1, PolE2, Prim1, Prim2
